SOX5-AS1
Homo sapiens, Enrichr library lncHUB lncRNA Co-Expression

Set type: genes whose expression correlates most with the named gene across public RNA-seq samples
Resource: https://amp.pharm.mssm.edu/lnchub/

Genes (100):
- ADAM20 (ADAM metallopeptidase domain 20)
- ADAM32 (ADAM metallopeptidase domain 32)
- ANKAR (ankyrin and armadillo repeat containing)
- ANKRD30A (ankyrin repeat domain 30A)
- ANKRD61 (ankyrin repeat domain 61)
- BOLL (boule RNA binding protein)
- BRWD1 (bromodomain and WD repeat domain containing 1)
- C6orf163 (chromosome 6 open reading frame 163)
- CCDC144A (coiled-coil domain containing 144A)
- CD160 (CD160 molecule)
- CPLANE1 (ciliogenesis and planar polarity effector complex subunit 1)
- CUL5 (cullin 5)
- DGKH (diacylglycerol kinase eta)
- DGKI (diacylglycerol kinase iota)
- DNAH14 (dynein axonemal heavy chain 14)
- DNAJB14 (DnaJ heat shock protein family (Hsp40) member B14)
- DSPP (dentin sialophosphoprotein)
- ELOA2 (elongin A2)
- FSIP2 (fibrous sheath interacting protein 2)
- GCNT7 (glucosaminyl (N-acetyl) transferase family member 7)
- GDAP2 (ganglioside induced differentiation associated protein 2)
- GJA9 (gap junction protein alpha 9)
- GNRHR (gonadotropin releasing hormone receptor)
- GPR18 (G protein-coupled receptor 18)
- HAPSTR1 (HUWE1 associated protein modifying stress responses)
- INO80D (INO80 complex subunit D)
- INPP4B (inositol polyphosphate-4-phosphatase type II B)
- INTS6 (integrator complex subunit 6)
- KRABD5 (KRAB domain containing 5)
- LIN7A (lin-7 cell polarity scaffold A)
- LRP1B (LDL receptor related protein 1B)
- MAK (male germ cell associated kinase)
- MBD5 (methyl-CpG binding domain protein 5)
- MOB1B (MOB kinase activator 1B)
- N4BP2L2 (NEDD4 binding protein 2 like 2)
- NFAT5 (nuclear factor of activated T cells 5)
- NOTCH2NLA (notch 2 N-terminal like A)
- OR10D3 (olfactory receptor family 10 subfamily D member 3)
- OR14A2 (olfactory receptor family 14 subfamily A member 2)
- OR14K1 (olfactory receptor family 14 subfamily K member 1)
- OR1B1 (olfactory receptor family 1 subfamily B member 1)
- OR1L6 (olfactory receptor family 1 subfamily L member 6)
- OR52E5 (olfactory receptor family 52 subfamily E member 5)
- OR52E6 (olfactory receptor family 52 subfamily E member 6)
- OR52E8 (olfactory receptor family 52 subfamily E member 8)
- OR8D2 (olfactory receptor family 8 subfamily D member 2)
- PBOV1 (prostate and breast cancer overexpressed 1)
- PHC3 (polyhomeotic homolog 3)
- PIAS2 (protein inhibitor of activated STAT 2)
- PLCZ1 (phospholipase C zeta 1)
- PLEKHA3 (pleckstrin homology domain containing A3)
- POU5F2 (POU domain class 5, transcription factor 2)
- PURB (purine rich element binding protein B)
- RBM12B (RNA binding motif protein 12B)
- RC3H1 (ring finger and CCCH-type domains 1)
- RGPD6 (RANBP2 like and GRIP domain containing 6)
- RNF152 (ring finger protein 152)
- SFT2D2 (SFT2 domain containing 2)
- SHPRH (SNF2 histone linker PHD RING helicase)
- SLC16A7 (solute carrier family 16 member 7)
- SLC4A7 (solute carrier family 4 member 7)
- SNX13 (sorting nexin 13)
- SPATA12 (spermatogenesis associated 12)
- SPDYE1 (speedy/RINGO cell cycle regulator family member E1)
- SPMIP2 (sperm microtubule inner protein 2)
- SPRY3 (sprouty RTK signaling antagonist 3)
- STPG2 (sperm tail PG-rich repeat containing 2)
- SYT10 (synaptotagmin 10)
- TAS2R13 (taste 2 receptor member 13)
- TAS2R19 (taste 2 receptor member 19)
- TAS2R20 (taste 2 receptor member 20)
- TAS2R30 (taste 2 receptor member 30)
- TAS2R31 (taste 2 receptor member 31)
- TAS2R4 (taste 2 receptor member 4)
- TAS2R46 (taste 2 receptor member 46)
- TAS2R50 (taste 2 receptor member 50)
- TMEM161B (transmembrane protein 161B)
- TMEM33 (transmembrane protein 33)
- TVP23C (trans-golgi network vesicle protein 23 homolog C)
- TXNDC8 (thioredoxin domain containing 8)
- TYW5 (tRNA-yW synthesizing protein 5)
- UBN2 (ubinuclein 2)
- USP45 (ubiquitin specific peptidase 45)
- VPS13C (vacuolar protein sorting 13 homolog C)
- WDR74 (WD repeat domain 74)
- ZBTB20 (zinc finger and BTB domain containing 20)
- ZBTB37 (zinc finger and BTB domain containing 37)
- ZNF124 (zinc finger protein 124)
- ZNF283 (zinc finger protein 283)
- ZNF292 (zinc finger protein 292)
- ZNF451 (zinc finger protein 451)
- ZNF460 (zinc finger protein 460)
- ZNF493 (zinc finger protein 493)
- ZNF518A (zinc finger protein 518A)
- ZNF674 (zinc finger protein 674)
- ZNF678 (zinc finger protein 678)
- ZNF717 (zinc finger protein 717)
- ZNF81 (zinc finger protein 81)
- ZNF852 (zinc finger protein 852)
- ZNF91 (zinc finger protein 91)
